Ichthyosis Congenita II
Homo sapiens, DisGeNET, curated associations

UMLS: C3536797
Class: Disease or Syndrome; Congenital Abnormality

Associated genes (4):
- TGM1 (transglutaminase 1): score 0.51; CTD; 0 papers
- ALOX12B (arachidonate 12-lipoxygenase, 12R type): score 0.30; CTD; 1 papers
- ABCA12 (ATP binding cassette subfamily A member 12): score 0.30; CTD; 1 papers
- ALOXE3 (arachidonate epidermal lipoxygenase 3): score 0.30; CTD; 1 papers
